resistance to chemicals: decreased (ethylenediaminetetraacetic acid)
Saccharomyces cerevisiae S288C, Saccharomyces Genome Database phenotype annotations

Parent terms: is a resistance to chemicals: decreased

Genes whose perturbation gives this phenotype (23):
- AFT1 (DNA-binding transcription factor AFT1): null, homozygous diploid PMID:20041210
- CHM7 (phosphatidic acid-binding protein CHM7): null, large-scale survey PMID:10407277
- CNB1 (calcineurin regulatory subunit B): null, homozygous diploid, systematic mutation set PMID:24360837
- FRE1 (ferric/cupric-chelate reductase): null, heterozygous diploid, systematic mutation set PMID:24360837
- IRC8 (Irc8p): null, large-scale survey PMID:10407277
- LDB19 (Ldb19p): null, large-scale survey PMID:10407277
- LSB1 (Lsb1p): null, large-scale survey PMID:10407277
- PHO23 (Pho23p): reduction of function, systematic mutation set PMID:34663920
- PMR1 (Ca(2+)/Mn(2+)-transporting P-type ATPase PMR1): null, homozygous diploid, systematic mutation set PMID:24360837
- RAV2 (Rav2p): null, homozygous diploid, systematic mutation set PMID:24360837
- RLM1 (Rlm1p): null, homozygous diploid PMID:20041210
- RUD3 (Rud3p): null, homozygous diploid, systematic mutation set PMID:24360837
- SLT2 (mitogen-activated serine/threonine-protein kinase SLT2): reduction of function, systematic mutation set PMID:34663920
- SMF1 (divalent metal ion transporter SMF1): null, homozygous diploid, systematic mutation set PMID:24360837
- SMF2 (divalent metal ion transporter SMF2): null, homozygous diploid, systematic mutation set PMID:24360837
- STV1 (H(+)-transporting V0 sector ATPase subunit a): null, homozygous diploid, systematic mutation set PMID:24360837
- SWI3 (Swi3p): reduction of function, systematic mutation set PMID:34663920
- TLG2 (t-SNARE syntaxin TLG2): null, large-scale survey PMID:10407277
- TOS1 (Tos1p): null, large-scale survey PMID:10407277
- VAC7 (Vac7p): null, large-scale survey PMID:10407277
- YDR203W: null, homozygous diploid, systematic mutation set PMID:24360837
- ZAP1 (Zap1p): null, large-scale survey PMID:10407277
- ZRT1 (high-affinity Zn(2+) transporter ZRT1): null, homozygous diploid, systematic mutation set PMID:24360837
